# positive regulation vascular endothelial growth factor production

Organism: Homo sapiens
Source: Harmonizome dataset GO Biological Process Annotations
Set type: biological process
Association: gene-biological process associations from curated gene annotations
Measurement: association by literature curation

Any process that increases or activates the frequency, rate, or extent of production of vascular endothelial growth factor. (Gene Ontology, GO_0010575)

Genes (25):
ADORA2B, CYP1B1, HPSE, C5, EIF2AK3, RORA, FLT4, TGFB1, GATA4, NODAL, HIF1A, SULF1, NOX1, PTGS2, BRCA1, C3, C3AR1, IL1B, SULF2, ATF4, CCBE1, IL1A, ARNT, IL6ST, ISL1

Link: http://amigo.geneontology.org/amigo/term/GO:0010575
